Disease: CSSSI
Species: Homo sapiens
Database: DisGeNET, all sources
UMLS: C4552482
Class: Disease or Syndrome

Score below 0.1, mostly text-mined (9):
- EPHA3 (EPH receptor A3)
- IL6 (interleukin 6)
- CXCL8 (C-X-C motif chemokine ligand 8)
- NECTIN1 (nectin cell adhesion molecule 1)
- TLR2 (toll like receptor 2)
- NR1I2 (nuclear receptor subfamily 1 group I member 2)
- ATP6AP2 (ATPase H+ transporting accessory protein 2)
- SLC9A6 (solute carrier family 9 member A6)
- TLR10 (toll like receptor 10)
